Organism: Mus musculus
Source: MSigDB 2026.2.Mm, Mammalian Phenotype Ontology

Members (9):
- Atxn2 (ataxin 2)
- Sik3 (SIK family kinase 3)
- Wwox (WW domain-containing oxidoreductase)
- Abcb4 (ATP-binding cassette, sub-family B member 4)
- Abcb11 (ATP-binding cassette, sub-family B member 11)
- Ada (adenosine deaminase)
- Sox17 (SRY (sex determining region Y)-box 17)
- Pex1 (peroxisomal biogenesis factor 1)
- Pex2 (peroxisomal biogenesis factor 2)

Gene list: MP_CHOLESTASIS
impairment of bile flow due to obstruction in small bile ducts (intrahepatic cholestasis) or obstruction in large bile ducts (extrahepatic cholestasis)
Exact source: MP:0000610
